Set: small GTPase binding (GO:0031267)
Species: Caenorhabditis elegans
Database: WormEnrichr library Coexpression Predicted GO Molecular Function 2018
Set type: genes predicted for the term from their co-expression with genes already linked to it

Genes (160):
gar-2, mef-2, trak-1, ptp-4A2, unc-43, tag-343, B0198.3, F10E7.9, saeg-1, pdfr-1, pkc-1, pac-1, unc-58, egl-44, nhr-3, hif-1, dop-2, syd-1, unc-13, pef-1, unc-49, ckr-2, tmc-2, kvs-5, slo-2,
lin-14, snt-5, hda-4, che-3, bar-1, twk-8, snt-1, rgs-1, tnt-3, mca-2, ptb-1, gsa-1, jun-1, shk-1, H10E21.5, unc-9, pitp-1, cpna-5, unc-73, dyn-1, unc-68, tom-1, pde-4, tag-180, lron-14,
kin-36, mapk-15, unc-7, ccch-1, mec-2, kcnl-1, lgc-55, lev-1, gnrr-4, ipp-5, zfh-2, ccb-1, kin-29, cmk-1, marc-5, unc-82, cdk-14, klp-3, cnb-1, cca-1, snt-4, cccp-1, unc-96, trk-1, pde-1,
rcan-1, unc-18, avr-14, cest-26, mec-1, aat-5, unc-36, ZC190.4, cal-4, unc-14, asd-2, unc-2, dop-5, abts-3, ark-1, tmc-1, unc-103, aex-3, sem-4, exp-2, arrd-17, stn-1, inx-1, rab-3, nhx-5,
unc-10, rrc-1, fbxl-1, ptl-1, unc-104, gid-2, klc-2, gar-3, egl-30, jnk-1, klp-4, lin-18, exc-7, fut-8, set-30, let-756, unc-53, unc-80, shl-1, lgc-39, twk-43, zyx-1, egl-19, unc-16, mdl-1,
kin-2, trp-1, egl-2, sad-1, F21D12.3, dnbp-1, camt-1, clip-1, gpcp-1, kcc-2, unc-94, glr-5, fos-1, unc-115, cka-2, slo-1, inx-5, tpa-1, F43B10.1, glc-4, inx-10, twk-18, vhp-1, egl-15, unc-77,
gpa-7, F54D1.6, mlk-1, gbb-1, dep-1, tax-6, klu-1, atgp-1, seb-3, dlk-1
